Organism: Gallus gallus
Source: Gene Ontology annotations
Aspect: biological process
Evidence codes: IEA electronic annotation

Genes annotated directly (1):
- CALCR (calcitonin receptor): involved in, IEA

GO term: amylin receptor 1 signaling pathway
The series of molecular signals initiated by an extracellular amylin, or another ligand, combining with an amylin receptor 1 (AMY1), a G protein-coupled receptor complex, on the surface of the target cell. Other ligands that have been shown to initiate the AMY1 signaling pathway include the calcitonin related peptide (CGRP) and adrenomedullin (AM/ADM).
Identifier: GO:0150059
Synonyms: AMY1 signaling pathway
Parent terms: is a amylin receptor signaling pathway
